# ATROPINE

Organism: Homo sapiens
Source: Enrichr library DGIdb Drug Targets 2024
Set type: protein targets of a drug or compound
Resource: https://dgidb.org/

Genes (10):
- AR (androgen receptor)
- CHRM1 (cholinergic receptor muscarinic 1)
- CHRM2 (cholinergic receptor muscarinic 2)
- CHRM3 (cholinergic receptor muscarinic 3)
- CHRM4 (cholinergic receptor muscarinic 4)
- CHRM5 (cholinergic receptor muscarinic 5)
- CXCL10 (C-X-C motif chemokine ligand 10)
- CYP3A5 (cytochrome P450 family 3 subfamily A member 5)
- F2R (coagulation factor II thrombin receptor)
- GUCA2A (guanylate cyclase activator 2A)
